# PMC7601465 F3

Organism: Homo sapiens
Source: Enrichr library PFOCR Pathways 2023
Set type: genes read from a pathway figure of a published paper
Resource: https://pfocr.wikipathways.org/

Genes (9):
MAK, GRB2, SMAD2, SMAD3, SMAD4, SMAD7, TGFBR2, CDC42, TGFBR1

Study: PMC7601465
